Gut endodermal cell, Embryo
Mus musculus, CellMarker 2.0

Papers: Integration of spatial and single-cell transcriptomic data elucidates mouse organogenesis. Nature biotechnology 2021 (PMID 34489600)
Tissue: Embryo
Condition: normal

Marker genes (2):
- Cldn4 (claudin 4): experiment (PMID 34489600)
- Foxa1 (forkhead box A1): experiment (PMID 34489600)
